# intermediate white layer of SC

Organism: Mus musculus (genes given as human orthologs)
Source: Harmonizome dataset Allen Brain Atlas Adult Mouse Brain Tissue Gene Expression Profiles
Set type: tissue
Association: gene-tissue associations by differential expression of gene across tissues
Measurement: gene expression by in situ hybridization

High expression (258):
NETO2, MTHFS, EDEM3, NR2E1, VN1R4, CALCRL, PLAC8L1, WDR73, EDNRA, ACTBL2, RASL12, NPNT, SLFN12L, TAS2R16, SLC12A5, CCR10, FAM162B, PCDH18, TSSK2, RAMP1, ANGPT4, TMBIM4, TMEM132C, RNASE12, ANKK1,
EIF4EBP2, CYSLTR2, RIPOR3, SEMA4D, CDKL1, MAB21L1, ABO, TRAF4, TMEM39A, PRPF4, VAMP4, UBQLN2, PPP2R3A, ZNF692, EPHB1, VWC2, OPLAH, POFUT1, PFKFB1, CACHD1, GPR33, GPRASP1, C1orf162, RNASE11, HGF,
KHDRBS2, SLC5A12, LY6G6D, MEOX1, NBAS, IGFALS, GABRR1, DNMT3L, VSIG10L, ASIC4, SRPK3, DZIP3, PITX2, TXNDC8, MEIOB, TMEM170A, SLX4IP, EPHA10, SMARCD3, SMCO1, PTRHD1, MICB, C1orf53, SPO11, NEUROD4,
IFNGR2, LYPD6B, IFNA4, BNC2, PHF7, PFAS, RNF111, ABCB4, ZNF778, STAT5A, PDE3A, PTPMT1, SPAG5, CABCOCO1, ARID1B, LLGL1, SEMA6A, PDE8A, LRRC61, DNAJB7, ZFP37, SMG6, NEK3, AGO3, GALNT14,
CPEB2, KCND3, STAG2, PLSCR5, FARP1, SPRR3, LYPD4, GPT2, TRPM7, OTX2, CRYBB3, KRT81, ERMARD, DNAJC4, OR11A1, CXXC4, GFOD2, OPHN1, SLC25A29, PTCHD3, FAM151B, TTC28, PCDHB16, UGT3A1, LRRC3C,
VEZF1, CRYZL1, FBXO7, PAM, DDO, OTOP2, CYP17A1, ELP4, ANKRD61, KAT2B, USP40, SCAF11, PDCD1, C10orf71, ZNF467, PRSS41, DHX36, PRKAG3, RPL27, CNTLN, ACTN2, EMC10, OR1S1, TRUB1, EPHB3,
PIGH, OR10P1, TGM5, NPAS1, COL16A1, ZBTB7A, YES1, NOVA1, PPA2, PKIB, GLI3, PAIP1, PCDHGA2, TFAP2B, ADCY7, DENND6A, ZNF787, DNAJC5B, TINF2, ADRA2B, ERRFI1, GABRR2, MMP8, HAUS5, SRSF11,
TIPARP, OR4N5, PPP3R2, GPR34, C8orf76, PCM1, NDC80, ANGPTL6, TAF15, RUMY1, PRDM11, PRX, TUT4, EPHA8, CYP7A1, CDKN3, GPR146, MYADML2, ADAM17, CATSPERB, ZIC3, FAM180A, CST8, TRIM10, AGO1,
POU3F2, TKTL2, RASGRP2, FXYD3, MCM4, NT5C3A, MASTL, LRIG3, FERD3L, TBC1D25, COP1, VWA5B2, IFT122, FGD1, CCP110, POLR3B, FOXP4, CDC23, ZNF205, TST, UBE2E1, PLEKHN1, LYSMD3, NUP35, IL33,
SETX, EGFLAM, MAN2C1, CAPZA3, MDGA2, PEX7, RND1, AP1S2, TMEM94, SH2B2, LEF1, LMF1, SPCS1, LRRC19, TLK2, HOXA9, OSBPL9, SFT2D1, NCDN, WWTR1, SLC12A9, ORC4, TRIM6-TRIM34, GALNTL5, ODAM,
SEMA3F, PREX2, MAP4K4, CDC25C, ZNF398, VAMP7, ACTRT3, GIGYF1

Low expression (271):
COQ8B, RAB3B, TOR1A, MYBPC3, STK4, EARS2, EMCN, TMEM79, NTSR1, ABHD2, AP4M1, CRTC2, GCC2, CLN3, HSD3B7, BHLHA15, RETREG1, ERAS, NUCB2, CFAP418, SMG5, ZFP42, NEUROD1, RNF224, CXCL10,
NSMCE1, PAX6, TMEM9B, TMEM160, ACTN4, NUF2, ACCS, IL4, ACY3, MYO5B, NFU1, MRPL30, KRAS, METTL22, NCSTN, BUB1, EFL1, DPEP1, TOMM6, ANXA7, RPL7L1, NFIL3, ENO4, RNPS1, GGT1,
TSR3, FGD2, SPACA1, EFHD1, TM6SF1, C1QTNF6, CEP41, RNF167, ABRA, EGF, YAP1, JMJD8, AIMP2, PKP2, COL4A4, FEM1A, VPS13C, RPA3, PCDHB14, DNAJA4, LARP1, FBXO6, AGFG2, THOP1, KCNMB4,
CFAP65, CARM1, HSF2, SVBP, C19orf25, CHIA, CSRNP2, CHCHD6, PIBF1, GRIN3B, ZFAND5, FKTN, DHRS9, KICS2, CASS4, RCC1L, FOXG1, DNASE2, ADI1, TMEM237, ZNF672, DAPK2, C14orf180, TADA2A, SERP1,
ZP2, PGLYRP3, TMEM185B, LRP5, MYOZ1, ADAM21, FNDC3B, ZNF362, RPN1, CIB3, F9, IL16, EEFSEC, FBXO8, ZBTB14, GEMIN4, SRPX, CYP2C18, NKAIN2, DNAH5, MCRS1, DPH7, KLHL15, TTLL3, WFDC5,
FBLIM1, UFSP1, DHCR7, DERA, ISY1-RAB43, SMYD4, BAIAP2L1, NT5DC2, SDR16C5, BAIAP2L2, B3GNT8, UGT2B17, DAPL1, DNAH2, RIN2, UCP2, MET, FRZB, GP9, GSTA3, CHCHD5, WDR41, CRH, LMBR1L, SPPL2C,
IL1A, BCL2A1, CLPTM1L, SLC16A10, METTL6, GLS, KLHL25, ZDHHC4, PRRC1, LACTB, PHOSPHO2, ZNF148, GABRP, CLDN10, GPR35, BPIFB1, SMIM20, ALDH1L2, TRAPPC5, FGF6, EDDM3B, NAB1, NAA16, EPX, LYZL1,
RGS1, LRAT, ZMAT5, PALMD, CD28, INHBE, RYR1, ANGPT2, EIF2S1, EXOSC6, TSPAN33, LMBRD1, CISD3, C1QTNF7, WEE2, ISLR2, MRPL52, ARF3, BTG3, C8G, ZNF474, PROZ, CDC42BPG, CCRL2, PROC,
LCLAT1, COMT, RNPEPL1, CAPN9, EGLN2, LRRIQ4, TRMT6, UPK3BL1, SLC39A2, ACOT8, PRSS23, FHL2, SLC68A1, CDH26, CCN4, TSPAN31, ZCCHC9, ENOX2, SOWAHA, GET4, HOMER2, MCEE, CIMAP1C, MYH4, DENND1C,
GASK1A, ITGA1, KRTAP13-2, SMIM8, FRG1, CCND2, ADH7, VCL, STC1, USP43, MANBAL, GPC6, SLC41A3, ZBTB48, C1orf35, KMT5C, PAN3, CDC14B, F2, LCMT1, C3orf38, SPATA13, FAM161A, PNRC2, GNPDA1,
FIMP1, MAML3, LAIR1, DIPK1C, TRIR, BCR, TPP1, PELI3, PTS, GALNT4, SORBS2, NAT8B, PPFIA2, PLA2G2C, MOGAT2, GJD4, SLC7A1, OR51F2, REEP6, BCORL1, C19orf47
